hematological neoplasm
Homo sapiens, Harmonizome dataset GWASdb SNP-Phenotype Associations

Link: http://jjwanglab.org/gwasdb/gwasdb2/gwasdb2/go_trait/HP:0004377
Set type: phenotype
Association: gene-phenotype associations by manual GWAS curation
Measurement: genetic association by data aggregation from genome-wide association and other genetic association studies

Genes (1433):
ACKR1 GGT1 LUC7L SLC22A12 NRXN2 AGBL1 CCND3 ARID5B CD53 CRACR2A FREM2 MCPH1 TTC7B MCM5 NKAIN2 TMPRSS6 SPAG16 CAMKK1 PPCDC SLC2A9 MTCL1 HDAC9 RPL22L1 ELL SLC17A5
GNG4 CPNE9 RBFOX1 GPR156 MAGI2 HIBCH NID1 OBP2A ELMO1 APBB1IP SLC6A17 PTPRZ1 MPP4 SEC16B P2RY2 SV2B FHIT APLP2 CHST8 LNPEP KCND2 RBM26 DEUP1 AKAP19 MACROD2
AKR1C8 BAZ1A CHRNG BRINP3 IPO8 AKR1C3 ABO MARCHF1 G6PD GPX2 PARVA SLIT2 MGAT4C MSI2 FNDC8 RBM26-AS1 CTNND2 IL36B DNAH8 SH2B3 TSBP1 IKZF1 HLA-DQA1 GPATCH4 TNPO3
LIPC RCL1 HFE SMC1B SMG7 SNAPC4 TNFRSF13B PSMD3 ABCG2 SP140 KCTD10 ALPL MED4 GOLGB1 ENTPD3 PNPLA3 GP1BA MARCHF8 GCKR TERT GPLD1 ABI3BP THPO SLCO1B1 GEN1
NDUFA13 PEX6 IRF4 PRKAG2 GNB1L FAS TTK JAK2 SLC14A2 SLF2 FAM20A ERAP1 THRB XPO7 PTPRD TIMM23 SPRED2 ALDH2 RBM39 ACOXL MRPS17 DOCK7 HBA1 DENND4A TMEM79
TGM5 BRAP IRF8 SAMM50 KIAA1328 EEF1D APOBEC3B CEBPE UBE2L3 WNK1 BCAT2 NMRAL1 RYR2 WDR72 JAKMIP3 CDK6 ARHGDIB NDUFV3 CBX7 RPS11 BAK1 LRP2 PRKCE ERGIC1 TYMP
GLIS3 DNAH11 GPR161 DDC CCDC162P INTS9 PLA2G4C TMEM128 CALHM2 PDCD11 PYGM ERCC3 RAB23 SSR1 GEMIN4 TLCD3A BBS2 CERS5 GATAD2A GATA3 TFR2 CETP CDCA7L EBI3 CDH13
BAG6 TMEM156 CACNA2D3 MYNN BAZ1B FOXP1 CLRN2 HSD17B12 MBNL1 RABEP1 C1orf115 CARD8 MMP26 ITGA4 CENPQ ODF2L GALP BRCA1 RAB5C NCAPH2 PRRC2A PRCP EPO MMP25 USP13
UROS DAB1 CCHCR1 BCL2 ARHGEF19 PBX2 CTSH HLA-DRA SLC7A8 RAB31 DCTN5 PTPRJ TTC21A PIP4K2A NOTCH4 PIGF ENTPD1 SPRYD4 ATXN1 PACSIN2 BTNL2 PVT1 ASTN2 CRHR1 P4HA3
TMEM129 ZNF207 ST8SIA6 CCND1 FAM234A GAK PSORS1C1 ARHGEF15 ABHD16A SMG1 SEC16A ATG10 ULK4 CMAHP NTNG1 KIF24 LEF1 HSPA1B POLR1D AKAP7 IGFLR1 ABCA1 ITPR2 TRAF5 CDH12
HCG23 VRK3 ABCC3 LHFPL6 AOX2P ANKS1B LY6G6C CLIC5 TAMM41 RANGAP1 APOC1 ACAP1 LRRC34 FARP2 APP UBAP2L MRPL52 TAPBPL RCHY1 CASP8 MALRD1 SRGAP1 QRSL1 GRB10 PRKD2
GSTM3 USF1 COL11A2 EHD4 MAGI1 TTC3 CNTNAP2 PYGL DTNB C11orf21 BMPR1B KSR2 EEF1G LRRC31 LRRIQ4 AIG1 ZNF559 ZFYVE19 TMEM132D TP63 ABCC1 TPM4 IL13 DNAH17 ALDH7A1
IQCB1 ZAN CPEB4 YIPF7 GTF2H1 ERC2 ACLY NCAPD2 NAALADL2 AK5 RPTOR FRMD4A SPRYD7 LIN52 UQCC5 QPCT CFAP61 UNC5C VWA7 SPTLC2 SHLD1 KDM4D GALNTL6 CDKN2A PRPF6
TAX1BP1 ITGB2 IQGAP2 THSD4 SLC39A11 KHNYN RIN3 N4BP2 SOX5 ADAMTS9 TYW1 VASP FBXW8 PAQR5 CNTN5 PRH1-PRR4 NBEA CCDC174 NDUFAF2 LOC400794 DLG2 CADPS EMC8 COL13A1 POC1B
WWOX PSORS1C2 CDKN2B-AS1 RNF32 SLC25A16 POLR1A SPG7 TSEN2 ABHD12 LRGUK CNPY4 ESRRG CEP89 PKHD1L1 LAMA2 GALNT18 KIAA1217 MCTP1 ARHGAP15 SEC31A GPC6 MEIOB MAP1LC3B2 ASPA COL24A1
KLHL23 PPIL3 LY6G6E PRKD1 MCM3AP C21orf91-OT1 STYXL1 RNASET2 MB21D2 GRIA4 CDKAL1 PM20D2 HSPBAP1 WDR35 EEF1AKMT3 CENATAC RPA2 HIVEP3 ZNF117 RORA MYB PTPN1 TTC7A DNAAF9 SLC17A3
TTI2 ADTRP SLC7A7 ZFP91 PPT2 CDC42BPB GABARAPL2 TESK2 MICB ABHD10 EIF2AK1 ZNF148 PRKAA2 ZNF230 GRIA1 TFRC SH2D3A MAP3K1 SPTA1 POU5F1 HDLBP SP4 CGGBP1 DIO1 ALDH9A1
RSU1 FER1L4 RHOQ TRERF1 ALDH1L2 TRA2A SLC24A3 CDKL1 MED24 MSH3 LOC284837 SURF4 LCOR TYMS C4orf33 MTX3 SOCS5 SLCO3A1 ZBTB25 SLCO1A2 KLB MRPL14 SAR1A NDUFAB1 ATG2B
EXOSC7 GIPC2 VAV1 TEP1 SNX29 UEVLD UBASH3A CCDC170 NCOA3 NTMT2 TBXAS1 ANKRD11 POLQ NELL1 TSPAN10 SLFN5 FBLN5 C1QTNF3-AMACR LEPR OSTF1 BAALC MXI1 DGKB NMNAT1 KCNE4
APOBEC3H FCRLB WDR41 FGD6 SMG6 SMARCB1 LOC100507616 GNA12 CD69 ATXN2L NUP210 LRRC23 PIGN CPEB1 ILF2 SLC44A4 PHF2P1 ST6GALNAC3 ZNF333 TLL1 KDELR3 AFAP1 HSF2BP LOC284294 CALCR
CEP72 DCPS AHI1-DT HMGXB3 UBA6 TMF1 RNF14 HLA-DQB2 TCF19 RIT2 ARMC9 PDE4B TSGA10 CFAP58 RALYL ZNF607 UFSP2 LOC100133286 NMT2 OSBPL3 EAF2 SLC51A BCL2L12 USP10 MTUS2
APBA2 KCNMB2 EPB41L2 TAP2 CLPB HERC2 CAST LRMDA KAT2B LMBRD2 TNKS NUAK2 MAP3K5 CTSS LOC100287329 CIITA ZFAND4 SORBS1 MAML2 NPFFR1 LINC00189 GPSM3 TBC1D10A TMC3 EPS8L2
GNPTAB UTRN GSDMB ITIH1 HLA-DQA2 RAB2A DCC PARD3 SMAD6 MECOM S100B CPSF2 APTX CNDP2 SGPP2 TRAPPC9 KLHL32 CHTOP CPS1 C6orf47 SEC61A2 ARMS2 AHRR FARP1 PLPP3
CACNA1C BRWD1 CRCP NFKBIL1 RASAL1 RGS3 RAD51 CASR CIT OGFRL1 RBM6 LOC645177 FRMD8 BLK NCR3 PEAK1 TBCA ABR PTPRG CLIP2 AGA RAD1 PLEKHA4 ITGA2 XAB2
TRMT10C PCSK6 MICAL2 P2RX7 MEI1 TCP11L1 ASB3 SLC7A2 IL1RN ALDH3A2 LY86-AS1 IQSEC3 TAF1B FAM151A BAIAP2 FRMD5 ANKIB1 FOXRED1 SUPT3H TTLL5 PPA1 TAFA1 SGCG ZNF501 ZNF10
MAN1B1 MAP2 MDGA2 ARFGEF1 GALNT1 SPMIP2 EGFR FNDC3B FRY SHROOM3 LOC146513 GFM1 CTU2 SASH1 GRIK1 YES1 ZMYND15 TAB2 BFSP1 JMJD4 SLC22A23 MANBA FBXO11 PCNP PCNX1
RALB PAK6 CHST14 VIRMA TTYH1 LPP LOC100507195 TMTC4 EGFLAM NMNAT2 SNF8 DAG1 CDA C6orf52 FYB2 MME MUTYH DDX18 DLGAP1 PRDM10 ZNF132 ALKBH6 CHST11 ANKFN1 TPK1
NRXN3 CHD9 PCDH9 ADAMTSL3 ERBB4 PXDNL ZNF385D CYP2C8 CCT5 ZNF471 DOCK1 NEGR1 BCAS3 SCG3 YJU2B CA10 GPANK1 CLIP3 TCF12 LOC100507002 ATF2 POLR1HASP IGF1R HTR1F ZNF146
HDAC4 FIG4 NSD1 USP45 SPINT2 SCAI USP48 IL26 GNA14 PAX2 ARSB SCARB1 CAMTA2 SLX9 SEMA3C POLR1E FRK IRAK2 LHPP ALPK3 FGF12 LPA NRG3 GRIN2B RPS6KA2
KCNJ3 SDHAF3 CADM1 NLRP2 CHID1 GOSR2 PTPRO RACK1 GPA33 MBOAT1 C12orf60 C19orf12 ADARB2 FGGY ACP6 AIFM2 LINC00486 SP100 ABCA11P VTI1A RECQL PTGR1 DNHD1 RUNX1 GTSF1
ZNF804B DNAAF10 C9orf43 RNF168 AHI1 SGMS1 VARS2 FAM13A DCLK1 MEMO1 LINC00540 ARMC8 DPH6 NME4 FANCA UBR3 CD5L SMARCA5 VSTM2L CSMD1 KCNK5 C8A MRPL23 EFCAB11 RIMBP2
DNAH14 UNC13C MCOLN2 CCDC25 TREML2 FAM221A ARHGEF10 TASOR SRRM4 ACSL3 TUSC3 TCP11L2 PAK5 SPATC1 ADARB1 SUN1 SEZ6L SRD5A3 EIF3E C6orf89 ASS1 FBLN1 TFEC NGEF LDB2
GFRA1 ZNF668 NPC1L1 PPA2 GNAL HMOX2 AOX1 MAP3K3 RAB10 F13A1 TBC1D15 SYN3 RASGRF2 FLNB OCA2 CATSPERD ACTN4 TBC1D22A TMCC1 FCRL1 MEGF11 MACROD1 LIMCH1 GBA3 DOP1A
MLPH PRR16 KIF13B RNF181 APBB2 PRKN GNAI1 NGFR NUDT3 TIMCC PITPNM3 OR51B5 DOCK5 CALD1 CDH23 NEBL MYO1D ACACA DGKI PCDHGC4 TMEM222 VPS13D ALKBH8 CEP128 SCHIP1
PCDH15 SORCS1 AKNAD1 SERPINB11 HS3ST4 GARIN1B LOC339862 UMODL1 ABCC11 CADM2 FARS2 ROBO2 ZDHHC21 PLGRKT PLXDC2 PKHD1 GABRB1 GPR180 DRD2 RCC2 AADACL3 SKAP1 ABL1 CDH4 CACNA1A
FAT3 RBPJ MTERF4 WHRN ARID1A ETFRF1 ATP6V1E1 LOC728755 LUZP2 SBF2 MAD1L1 UBE2W IQCJ KCNB1 ELOVL6 NTM MYCBP2 INSC CLMP LOXHD1 YAF2 RMP64 ZNF215 MTHFR SLIT3
MROH2A NPAS2 NDUFS8 RAI1 CRYBG1 MAP3K7CL MTUS1 ADGRB3 OSBPL8 MTSS1 MYO10 TANGO2 TBCD NOS2 ASIC2 TXNRD2 ONECUT2 TMEM165 NKAIN3 LYN SCUBE1 SAMD3 FAM111B RELN KIF16B
PDZRN3 DENND1A MICOS10-NBL1 DCAF4 FAM163A THADA MAN2A1 NUP160 SPTBN1 UBE2D3 LRP5L KMO SCN3A CSPP1 MAN2B2 SLC8A1 LINC01621 PADI3 PARD3B CFAP299 HPF1 SLIT1 CD38 CTIF FGF6
SGCD ENTREP2 PELP1 SNAP25 IRAK3 NXPH1 OSBPL1A ABCC5 FRMD6 LINC00578 SGK1 SNCA SLC9A9 SEMA3E TOX CLOCK TRMT9B USP3 RNF43 PHYH CEP350 PLCXD3 ATF5 CDH8 SMPD3
SLC35D4 HLA-DPB1 NUP210L LINC00320 TNFSF11 TUT7 LACTB2 SPINK8 ZNF3 STAB1 FMN2 PCNX2 ANKAR TAF1C WDFY2 OTOF NFKBIZ COL22A1 UQCRB GALNT14 CMBL RSPO2 SCAMP1 NR4A3 ZER1
MRPL36 EXT1 TBC1D7 TRIM34 NLRP14 EML6 RNF212 EXOC2 BIRC5 RCBTB1 MIGA2 MRPS28 EIF4E3 SLC35F3 GNL2 MYLK-AS1 PTGIS ZFHX4 USP6NL SHANK3 PSMA2 CALN1 CNST DNAAF1 RMDN3
ANTXR1 C1orf162 RUNX2 RSPRY1 USP49 PDCL2 OTOL1 L3HYPDH SEMA5A TRIQK INKA2 CHD2 GUCY2C LIMK2 IL17RD ROR1 TRIM54 ZNF304 WFDC8 DNM1 RESF1 FBXO45 CPT1A DNAH1 FHIP2B
TRIM71 SHISA9 APAF1 ANXA5 SEMA5B IKBIP NEK9 EIF4G3 LOC100630923 BTBD8 SVEP1 RCOR3 RBMS2 ART3 CLSTN2 IVD CELF4 FAM81A AKAP3 TMC1 VAMP8 SH3TC1 NUBPL FRYL MYH11
LYRM7 ABCA8 GIMAP6 SPOCK1 ZG16B ELAPOR1 RGL1 PLEC IRS1 WASL ZFYVE1 ASRGL1 AXIN1 DGKE NETO1 MYO7A TARBP1 DNER CRIM1 ALK DGKD SLC2A5 NBAS CSF3R PUS7L
MAEA ANXA6 NDC80 NMT1 SPTLC3 STX7 ME2 FLYWCH1 ZMAT4 TMEM232 ADCY10 IL16 GIMAP4 TCF3 DSCAM PLEKHG4B CHN2 DEAF1 DOCK10 SRC NUBP2 CCSER1 PAXIP1 ARHGAP26 TTC29
PATJ CARMIL1 SLC22A1 STX11 ACSS3 MGME1 CPM CACHD1 SESTD1 ZSCAN31 LRRC47 MCMBP TRPM1 GNAO1 LSM14A BMP5 MAS1 RFX2 GALNT17 ARAP2 TMEM220 DCHS2 CRYM MROH2B GSR
IL10 BCAS4 MSH4 HECW2 FLVCR1 RPN2 MIB1 ABCC10 HIGD1C TMEM117 CLCA4 HEG1 PLEKHM3 MMP16 KYNU ATF6 CPLX4 GGNBP2 EPPIN-WFDC6 DELEC1 GIMAP7 RAMP1 ACAN SH3BGR NLRC5
IFT57 CARINH CDC16 WNT16 IQGAP1 NOM1 PKD1L2 NECTIN1 TEKT5 WNT3 NCOA4 DISC1 GATB NALF1 LOC100287010 FAR2 SSBP3 THSD7A DYRK1A PYY TJP1 TIAM1 CERS6 TESPA1 NUP188
AGBL4 ADGRF2P LINC00254 GNAZ BFSP2 RBM27 PRPSAP2 GMDS PDE4C SEL1L3 ITGB1BP1 ROBO1 TTC17 LRRC4C HMBOX1 ZNF616 GFM2 CCDC80 PFN4 DOCK9 ADGRD2 WDR59 KALRN WNT5B RBFOX3
RXFP1 PPP1CB FYB1 CRACD KIF26B MADD ZNF57 ITGB3BP SEMA3F DLEU2 FTO PML PTPRM TOR3A VMP1 GRK3 GLRX UBR7 TUBD1 LAPTM5 LTBP1 RPS3 SPTSSB CACNA1I FKBP15
GTF2IRD1 CRTAP SUFU TRIM44 OPCML KCNIP4 RPAP2 HTR7 TRPV3 PTPRT HSDL2 PALD1 NDRG4 NISCH KCNA5 LOC100507391 CPNE5 GATA4 NFATC1 UTP18 C1orf52 OMA1 ZNF429 KIF17 SPAST
RGS20 DARS1 FBXL2 WIPF1 FAHD1 CTNNA2 ALAD ERC1 TMPRSS11D CDH22 KPNA1 MAST4 PARP9 PRKCA PLCB4 RBMS3 RNF10 LPCAT1 STIMATE-MUSTN1 CDC34 GYS2 CRYAB NUP50 WFDC9 YBX1
PSD3 FBXO31 UST CYP26B1 FURIN CD34 PLPP4 NCOA1 FAM107B STAC DMXL2 CCDC88A CSRNP3 LINC00469 SEMA3G CDCA7 APOL4 RDH10 AGAP1 KLF12 ARHGAP40 CRYBG2 ZNF75A KAT6A ADSL
CUL5 TMCO4 NARS2 HK2 SLC24A4 IDI2-AS1 RHOJ KREMEN1 IGFBPL1 SCN8A ZNF221 INPP1 KLHL41 POP4 HLA-DMB PLS1 SYNPR PSMG2 LYPD5 PITPNC1 FNDC7 ATM COG5 AMPD3 TMEM63B
GCK C6 TMC2 FBXO7 IMMP2L LOC100507560 PID1 CSRNP2 NECAP1 LOC100130987 SPATA13 ZNF423 CTLA4 LACTB MAL2 FAM162A LECT2 KDM4C LSS KLHDC8B AGR2 LOC100505718 ANO3 LOC100506498 PRKG1
ALG10 IL23R ATP2B4 MOV10L1 ATG3 NTNG2 PROP1 BBS12 ZNF767P AUTS2 LRRC69 ABCF2 CHRNA3 ZDHHC7 RIPK1 UBE2E1 SCLY ZBTB43 PEX5L ANKRD44 SLAIN1 SRPK2 SLC38A9 GDPD5 RGS13
CHRM5 RNF31 RYR3 CNGA3 AK3 FBXL17 CEACAM16 PDZD2 C12orf56 KIRREL1 NPAS3 CHST3 KCNQ5 CBLB CEP63 RGS6 LOC100130357 SLC17A7 ODF1 LHFPL3 FOCAD CRPPA ODAD2 TANC1 SULT1E1
ATP8B4 KLF3 ZCCHC14 ADAMTS12 EFL1 SLC25A13 ZBTB40 SNAP91
